vascular endothelial growth factor receptor binding
Danio rerio, Gene Ontology annotations

Binding to a vascular endothelial growth factor receptor.

Identifier: GO:0005172
Synonyms: VEGF receptor binding; VEGFR binding
Parent terms: is a cytokine receptor binding; is a growth factor receptor binding
Child terms with annotated genes: vascular endothelial growth factor receptor 2 binding (1)
Aspect: molecular function
Evidence codes: IBA biological aspect of ancestor; NAS non-traceable author statement

Genes annotated directly (1):
- vegfaa (vascular endothelial growth factor Aa): enables, NAS PMID:11578859; IBA

Further genes annotated to more specific terms (1):
pdcl3
